dilated lateral ventricles
Mus musculus (genes given as human orthologs), Harmonizome dataset MPO Gene-Phenotype Associations

the luminal space of the lateral ventricles is increased in volume or area, usually with an increase in contained fluid, in the cavity in each of the cerebral hemispheres derived from the cavity of the embryonic neural tube; they are separated from each other by the septum pellucidum, and each communicates with the third ventricle by the foramen of Monro, through which also the choroid plexuses of the lateral ventricles become continuous with that of the third ventricle (Mammalian Phenotype Ontology, MP_0000825)

Link: http://www.informatics.jax.org/searches/Phat.cgi?id=MP:0000825
Set type: phenotype
Association: gene-phenotype associations from phenotyping studies of knockout mice
Measurement: association by various assays depending on phenotype

Genes (49):
- AK8 (adenylate kinase 8)
- ARHGAP5 (Rho GTPase activating protein 5)
- ATAT1 (alpha tubulin acetyltransferase 1)
- BBS1 (Bardet-Biedl syndrome 1)
- CDK5R1 (cyclin dependent kinase 5 regulatory subunit 1)
- CELSR2 (cadherin EGF LAG seven-pass G-type receptor 2)
- CHD7 (chromodomain helicase DNA binding protein 7)
- COL18A1 (collagen type XVIII alpha 1 chain)
- DHCR7 (7-dehydrocholesterol reductase)
- DLG5 (discs large MAGUK scaffold protein 5)
- DPCD (deleted in primary ciliary dyskinesia homolog (mouse))
- E2F5 (E2F transcription factor 5)
- FKRP (fukutin related protein)
- FOXC1 (forkhead box C1)
- FOXJ1 (forkhead box J1)
- FZD3 (frizzled class receptor 3)
- GDF7 (growth differentiation factor 7)
- HSF1 (heat shock transcription factor 1)
- HSF2 (heat shock transcription factor 2)
- HTT (huntingtin)
- HYDIN (HYDIN axonemal central pair apparatus protein)
- JAM3 (junctional adhesion molecule 3)
- L1CAM (L1 cell adhesion molecule)
- LBR (lamin B receptor)
- LLGL1 (LLGL scribble cell polarity complex component 1)
- MAPK8IP3 (mitogen-activated protein kinase 8 interacting protein 3)
- MBOAT7 (membrane bound acylglycerophosphatidylinositol O-acyltransferase MBOAT7)
- MDM4 (MDM4 regulator of p53)
- MSI1 (musashi RNA binding protein 1)
- MYCBP2 (MYC binding protein 2)
- MYH10 (myosin heavy chain 10)
- NAPA (NSF attachment protein alpha)
- NEK1 (NIMA related kinase 1)
- NFIA (nuclear factor I A)
- NFIX (nuclear factor I X)
- NME7 (NME/NM23 family member 7)
- OPHN1 (oligophrenin 1)
- PKD1 (polycystin 1, transient receptor potential channel interacting)
- POMGNT1 (protein O-linked mannose N-acetylglucosaminyltransferase 1 (beta 1,2-))
- PPARD (peroxisome proliferator activated receptor delta)
- PSEN1 (presenilin 1)
- SLX4 (SLX4 structure-specific endonuclease subunit)
- SPAG6 (sperm associated antigen 6)
- SPEF2 (sperm flagellar and cilia associated 2)
- TAL2 (TAL bHLH transcription factor 2)
- TP73 (tumor protein p73)
- ULK4 (unc-51 like kinase 4)
- ZIC5 (Zic family zinc finger 5)
- ZNF423 (zinc finger protein 423)
